microRNA set: positive regulation of immunoglobulin mediated immune response
Species: Homo sapiens
Database: miEAA, miRPathDB GO Biological process mature

microRNAs (3):
hsa-miR-145-5p, hsa-miR-187-3p, hsa-miR-503-3p
